# Gata2 (GATA binding protein 2) (part 2 of 5)

Organism: Mus musculus
Source: TFLink, small- and large-scale evidence

Targets, continued:
Dynll1, Dynll2, Dynlrb1, Dynlrb2, Dynlt1, Dynlt2b, Dynlt3, Dynlt4, Dynlt5, Dyrk1a, Dyrk1b, Dyrk2, Dyrk3, Dyrk4, Dysf, Dzank1, Dzip1, Dzip1l, Dzip3, E030025P04Rik, E030030I06Rik, E130114P18Rik, E130116L18Rik, E130208F15Rik, E2f1,
E2f2, E2f3, E2f4, E2f5, E2f6, E2f7, E2f8, E330034G19Rik, E4f1, Eaf1, Eaf2, Eapp, Ear10, Ears2, Ebag9, Ebf1, Ebf2, Ebi3, Ebna1bp2, Ebp, Ebpl, Ecd, Ece1, Ece2, Ecel1,
Ech1, Echdc1, Echdc2, Echdc3, Echs1, Eci1, Eci2, Eci3, Ecm1, Ecm2, Ecpas, Ecrg4, Ecscr, Ect2, Ect2l, Eda, Eda2r, Edaradd, Edc3, Edc4, Edem1, Edem2, Edem3, Edf1, Edn1,
Edn2, Edn3, Ednra, Ednrb, Edrf1, Eea1, Eed, Eef1a1, Eef1akmt1, Eef1akmt2, Eef1akmt3, Eef1akmt4, Eef1b2, Eef1d, Eef1e1, Eef1g, Eef2, Eef2k, Eef2kmt, Eefsec, Eeig1, Eeig2, Eepd1, Efcab11, Efcab12,
Efcab14, Efcab3, Efcab5, Efcab6, Efcab7, Efcab8, Efcab9, Efcc1, Efemp1, Efhb, Efhc1, Efhc2, Efhd1, Efhd2, Efl1, Efna1, Efna2, Efna3, Efna4, Efnb1, Efnb2, Efr3a, Efr3b, Efs, Eftud2,
Egf, Egfem1, Egfl7, Egflam, Egfr, Egln2, Egr2, Egr3, Egr4, Ehbp1, Ehbp1l1, Ehd1, Ehd2, Ehd3, Ehd4, Ehf, Ehhadh, Ehmt1, Ei24, Eid1, Eid2, Eid2b, Eif1, Eif1a, Eif1ad14,
Eif1ad16, Eif1ax, Eif1b, Eif2a, Eif2ak1, Eif2ak2, Eif2ak3, Eif2ak4, Eif2b1, Eif2b2, Eif2b3, Eif2b4, Eif2b5, Eif2d, Eif2s1, Eif2s2, Eif2s3x, Eif3a, Eif3b, Eif3c, Eif3d, Eif3e, Eif3f, Eif3g, Eif3h,
Eif3j1, Eif3j2, Eif3k, Eif3l, Eif3m, Eif4a1, Eif4a2, Eif4a3, Eif4b, Eif4e, Eif4e2, Eif4e3, Eif4ebp1, Eif4ebp2, Eif4ebp3, Eif4enif1, Eif4g1, Eif4g2, Eif4g3, Eif4h, Eif5, Eif5a2, Eif5b, Eif6, Eipr1,
Elac1, Elac2, Elapor1, Elapor2, Elavl1, Elavl2, Elavl4, Elf1, Elf2, Elf3, Elf4, Elf5, Elk1, Elk4, Ell, Ell2, Ell3, Elmo1, Elmo2, Elmo3, Elmod1, Elmod2, Elmod3, Eln, Eloa,
Elob, Elobl, Eloc, Elof1, Elovl1, Elovl4, Elovl5, Elovl6, Elp1, Elp2, Elp3, Elp4, Elp5, Elp6, Emb, Emc1, Emc10, Emc2, Emc3, Emc4, Emc7, Emc8, Emc9, Emcn, Emd,
Eme1, Eme2, Emg1, Emid1, Emilin1, Emilin2, Eml1, Eml2, Eml3, Eml4, Eml6, Emp1, Emp3, Emsy, Emx1, Emx2, En2, Enah, Enc1, Endod1, Endog, Endou, Endov, Eng, Engase,
Enkd1, Enkur, Eno1, Eno2, Eno3, Eno4, Enoph1, Enox2, Enpep, Enpp1, Enpp2, Enpp3, Enpp4, Enpp5, Enpp6, Ensa, Entpd1, Entpd5, Entpd6, Entpd7, Entpd8, Entr1, Entrep1, Entrep2, Entrep3,
Eny2, Eogt, Eomes, Ep300, Ep400, Epas1, Epb41, Epb41l1, Epb41l2, Epb41l4a, Epb41l4b, Epb41l5, Epb42, Epc1, Epc2, Epg5, Epha1, Epha10, Epha2, Epha3, Epha4, Epha5, Epha6, Epha7, Ephb1,
Ephb2, Ephb3, Ephb4, Ephb6, Ephx1, Ephx2, Ephx4, Epm2a, Epm2aip1, Epn1, Epn2, Epo, Epor, Eppin, Eprs1, Eps15, Eps15l1, Eps8, Eps8l1, Eps8l2, Eps8l3, Epsti1, Epyc, Eqtn, Eral1,
Erap1, Erbb2, Erbb3, Erbin, Erc1, Ercc1, Ercc2, Ercc3, Ercc4, Ercc5, Ercc6, Ercc6l, Ercc6l2, Ercc8, Ereg, Erg, Erg28, Ergic1, Ergic2, Ergic3, Erh, Eri1, Eri2, Eri3, Erich1,
Erich2, Erich3, Erich5, Erich6b, Erlec1, Erlin1, Erlin2, Erln, Ermap, Ermp1, Ern1, Ero1a, Erp27, Erp29, Erp44, Erv3, Esam, Esco1, Esco2, Esd, Esf1, Esp1, Esp3, Espl1, Espn,
Espnl, Esr1, Esr2, Esrp1, Esrp2, Esrra, Esrrb, Esyt1, Esyt2, Esyt3, Etaa1, Etf1, Etfa, Etfb, Etfbkmt, Etfdh, Etfrf1, Ethe1, Etl4, Etnk1, Etnk2, Etnppl, Ets1, Etv1, Etv2,
Etv3, Etv4, Etv5, Etv6, Eva1a, Eva1b, Eva1c, Evc, Evc2, Evi2a, Evi2b, Evi5, Evi5l, Evl, Ewsr1, Exd1, Exd2, Exo1, Exo5, Exoc1, Exoc2, Exoc3, Exoc4, Exoc5, Exoc6,
Exoc6b, Exoc7, Exoc8, Exog, Exosc1, Exosc10, Exosc2, Exosc3, Exosc4, Exosc5, Exosc7, Exosc8, Exosc9, Exph5, Ext1, Ext2, Extl1, Extl2, Extl3, Eya1, Eya2, Eya3, Ezh1, Ezh2, Ezr,
F10, F11r, F13a1, F13b, F2r, F2rl1, F2rl2, F2rl3, F3, F5, F8, F830016B08Rik, Fa2h, Faah, Faap100, Faap20, Faap24, Fabp12, Fabp5, Fadd, Fads1, Fads2, Fads2b, Fads6, Faf1,
Faf2, Fah, Fahd1, Fahd2a, Faim, Faim2, Fam107a, Fam107b, Fam110a, Fam110b, Fam110c, Fam110d, Fam111a, Fam114a1, Fam114a2, Fam117a, Fam117b, Fam120a, Fam120b, Fam120c, Fam124a, Fam124b, Fam131a, Fam133b, Fam135a,
Fam13a, Fam13b, Fam13c, Fam149a, Fam149b, Fam151a, Fam151b, Fam161a, Fam161b, Fam162a, Fam162b, Fam168a, Fam168b, Fam169a, Fam169b, Fam171a1, Fam171a2, Fam171b, Fam174a, Fam178b, Fam180a, Fam184a, Fam185a, Fam186a, Fam187b,
Fam193a, Fam193b, Fam204a, Fam209, Fam20b, Fam20c, Fam216a, Fam216b, Fam217b, Fam219a, Fam219b, Fam220a, Fam221a, Fam221b, Fam222a, Fam222b, Fam227a, Fam227b, Fam228a, Fam228b, Fam229b, Fam234a, Fam234b, Fam240a, Fam241b,
Fam24a, Fam32a, Fam3a, Fam3b, Fam3c, Fam43a, Fam47e, Fam50a, Fam53a, Fam53b, Fam53c, Fam72a, Fam76a, Fam76b, Fam78a, Fam78b, Fam81a, Fam89b, Fam8a1, Fam90a1a, Fam90a1b, Fam91a1, Fam98a, Fam98b, Fan1,
Fanca, Fancb, Fancc, Fancd2, Fancf, Fancg, Fanci, Fancl, Fancm, Fank1, Fap, Far1, Farp1, Farp2, Fars2, Farsa, Fas, Fasl, Fasn, Fastk, Fastkd1, Fastkd2, Fastkd3, Fastkd5, Fat1,
Fat4, Fate1, Fau, Faxc, Faxdc2, Fbf1, Fbh1, Fbl, Fblim1, Fbln1, Fbln5, Fbln7, Fbn1, Fbp1, Fbrsl1, Fbxl12, Fbxl13, Fbxl14, Fbxl15, Fbxl17, Fbxl18, Fbxl19, Fbxl2, Fbxl20, Fbxl21,
Fbxl3, Fbxl4, Fbxl5, Fbxl6, Fbxl7, Fbxl8, Fbxl9, Fbxo10, Fbxo11, Fbxo16, Fbxo21, Fbxo22, Fbxo24, Fbxo25, Fbxo27, Fbxo28, Fbxo3, Fbxo30, Fbxo31, Fbxo32, Fbxo33, Fbxo34, Fbxo36, Fbxo38, Fbxo4,
Fbxo40, Fbxo41, Fbxo42, Fbxo43, Fbxo45, Fbxo46, Fbxo47, Fbxo48, Fbxo5, Fbxo7, Fbxo8, Fbxo9, Fbxw10, Fbxw11, Fbxw13, Fbxw15, Fbxw16, Fbxw17, Fbxw19, Fbxw2, Fbxw25, Fbxw4, Fbxw5, Fbxw7, Fbxw8,
Fbxw9, Fcer1a, Fcer1g, Fcf1, Fcgbp, Fcgbpl1, Fcgr1, Fcgr2b, Fcgr3, Fcgrt, Fcho1, Fcho2, Fchsd1, Fchsd2, Fcmr, Fcor, Fcrl1, Fcrl5, Fcsk, Fdft1, Fdps, Fdx1, Fdx2, Fdxacb1, Fdxr,
Fech, Fem1a, Fem1b, Fem1c, Fen1, Fer1l4, Fer1l5, Fermt1, Fermt2, Fermt3, Ferry3, Fes, Fetub, Fev, Fez1, Fez2, Fezf1, Ffar2, Ffar3, Ffar4, Fgd1, Fgd2, Fgd3, Fgd4, Fgd5,
Fgd6, Fgf1, Fgf10, Fgf11, Fgf13, Fgf15, Fgf18, Fgf2, Fgf20, Fgf21, Fgf23, Fgf3, Fgf5, Fgf7, Fgf9, Fgfr1, Fgfr1op2, Fgfr2, Fgfr3, Fgfrl1, Fgg, Fggy, Fgl2, Fgr, Fh1,
Fhad1, Fhdc1, Fhip1a, Fhip1b, Fhip2a, Fhip2b, Fhit, Fhl1, Fhl2, Fhl4, Fhod1, Fhod3, Fibp, Ficd, Fig4, Fignl1, Filip1, Filip1l, Fimp1, Fip1l1, Fis1, Fitm2, Fiz1, Fkbp10, Fkbp11,
Fkbp14, Fkbp15, Fkbp1a, Fkbp1b, Fkbp2, Fkbp3, Fkbp4, Fkbp6, Fkbp7, Fkbp8, Fkbp9, Fkbpl, Fkrp, Fktn, Flad1, Flcn, Flg2, Fli1, Flii, Flna, Flnb, Flrt2, Flrt3, Flt1, Flt3,
Flt3l, Flvcr1, Flvcr2, Flywch1, Flywch2, Fmc1, Fmn1, Fmnl1, Fmnl2, Fmnl3, Fmo1, Fmo2, Fmo4, Fmo5, Fmo6, Fmod, Fmr1, Fn1, Fn3k, Fn3krp, Fnbp1, Fnbp1l, Fnbp4, Fndc1, Fndc10,
Fndc3a, Fndc3b, Fndc7, Fndc8, Fnip1, Fnip2, Fnta, Fntb, Focad, Folr1, Fos, Fosb, Fosl1, Fosl2, Foxa1, Foxa2, Foxc1, Foxd2, Foxf1, Foxh1, Foxi2, Foxi3, Foxj1, Foxj2, Foxj3,
Foxk1, Foxk2, Foxl2, Foxm1, Foxn2, Foxn3, Foxn4, Foxo1, Foxo3, Foxo4, Foxo6, Foxp1, Foxp2, Foxp4, Foxred1, Foxred2, Foxs1, Fpgs, Fpgt, Fra10ac1, Fras1, Frat1, Frat2, Frem1, Frem2,
Frg1, Frg2f1, Frk, Frmd4a, Frmd4b, Frmd5, Frmd6, Frmd8, Frrs1, Frrs1l, Frs2, Frs3, Fry, Fryl, Frzb, Fsbp, Fscn1, Fscn3, Fsd1, Fsd1l, Fshr, Fsip2, Fstl1, Fstl3, Fstl5,
Ftdc2, Fth1, Ftl1, Fto, Ftsj1, Ftsj3, Fubp1, Fubp3, Fuca1, Fuca2, Fundc2, Fuom, Furin, Fus, Fut10, Fut2, Fut2b, Fut4, Fut7, Fut8, Fut9, Fuz, Fxn, Fxr1, Fxr2,
Fxyd1, Fxyd3, Fxyd4, Fxyd5, Fyb1, Fyb2, Fyco1, Fyn, Fyttd1, Fzd1, Fzd2, Fzd4, Fzd5, Fzd7, Fzd8, Fzr1, G2e3, G3bp1, G3bp2, G430095P16Rik, G6pc2, G6pc3, G6pdx, Gaa, Gab1,
Gab2, Gab3, Gabarap, Gabarapl1, Gabarapl2, Gabbr2, Gabpa, Gabpb1, Gabpb2, Gabra1, Gabra4, Gabrb1, Gabrb2, Gabrb3, Gabre, Gabrg1, Gabrg3, Gabrp, Gabrq, Gabrr1, Gad1, Gad2, Gadd45a, Gadd45b, Gadd45g,
Gadl1, Gak, Gal3st1, Gal3st3, Galc, Gale, Galk1, Galk2, Galm, Galns, Galnt1, Galnt10, Galnt11, Galnt13, Galnt15, Galnt16, Galnt17, Galnt18, Galnt2, Galnt3, Galnt4, Galnt5, Galnt7, Galp, Galr1,
Galr3, Galt, Gamt, Gan, Ganab, Ganc, Gap43, Gapdh, Gapdhs, Gapvd1, Gar1, Garem1, Garin1a, Garin1b, Garin2, Garin3, Garin4, Garin5a, Garnl3, Garre1, Gars1, Gart, Gas1, Gas2, Gas2l1,
Gas7, Gask1a, Gask1b, Gata1, Gata2, Gata3, Gata3un, Gata4, Gata5, Gata6, Gatad1, Gatad2a, Gatad2b, Gatb, Gatc, Gatd1, Gatd3a, Gba1, Gba2, Gbe1, Gbf1, Gbp10, Gbp11, Gbp2, Gbp2b,
Gbp4, Gbp5, Gbp6, Gbp7, Gbp8, Gbp9, Gbx2, Gca, Gcat, Gcc1, Gcc2, Gcdh, Gcfc2, Gchfr, Gck, Gckr, Gclc, Gclm, Gcn1, Gcnt1, Gcnt2, Gcnt4, Gcnt7, Gcsh, Gda,
Gdap1, Gdap1l1, Gdap2, Gde1, Gdf1, Gdf10, Gdf11, Gdf15, Gdf5, Gdf6, Gdf7, Gdf9, Gdi1, Gdi2, Gdpd1, Gdpd4, Gdpd5, Gdpgp1, Gem, Gemin2, Gemin4, Gemin5, Gemin6, Gemin7, Gemin8,
Gen1, Get1, Get3, Get4, Gfap, Gfer, Gfi1b, Gfm1, Gfm2, Gfod1, Gfod2, Gfpt1, Gfpt2, Gfra1, Gfra4, Gfral, Gfus, Gga1, Gga2, Gga3, Ggact, Ggct, Ggcx, Ggh, Ggn,
Ggnbp1, Ggnbp2, Ggps1, Ggt1, Ggt5, Ggt6, Ggt7, Ggta1, Gh, Ghdc, Ghitm, Ghr, Ghrh, Ghrhr, Ghrl, Ghsr, Gid4, Gid8, Gigyf2, Gimap1, Gimap6, Gimap8, Gin1, Ginm1, Gins1,
Gins2, Gins3, Gins4, Gip, Gipc1, Gipc2, Gipc3, Gipr, Git1, Git2, Gja1, Gja6, Gja8, Gjb1, Gjb2, Gjb3, Gjb6, Gjc1, Gjc2, Gjd2, Gjd3, Gk, Gk5, Gkap1, Gkn1,
Gkn3, Gla, Glb1, Glb1l, Glb1l2, Glb1l3, Glcci1, Glce, Gle1, Glg1, Gli1, Gli2, Glipr1, Glipr1l1, Glipr2, Glis1, Glis2, Glis3, Glmn, Glmp, Glo1, Glod4, Glp2r, Glra1, Glra2,
Glrb, Glrx, Glrx2, Glrx3, Glrx5, Gls, Gls2, Glt6d2, Glt8d1, Glt8d2, Gltd3, Gltp, Glud1, Glul, Glyr1, Gm10032, Gm10113, Gm10135, Gm10190, Gm10295, Gm10300, Gm10306, Gm10309, Gm10392, Gm10401,
Gm10428, Gm1043, Gm10447, Gm10549, Gm10577, Gm10644, Gm10645, Gm10699, Gm10715, Gm10717, Gm10718, Gm10719, Gm10720, Gm10722, Gm10762, Gm10775, Gm10778, Gm10797, Gm10800, Gm10801, Gm10837, Gm10840, Gm10842, Gm10941, Gm10945,
Gm10961, Gm11042, Gm11060, Gm11110, Gm11168, Gm11172, Gm11175, Gm11437, Gm11541, Gm11627, Gm11733, Gm11939, Gm11983, Gm12258, Gm12728, Gm128, Gm12830, Gm13274, Gm13539, Gm13547, Gm136, Gm14137, Gm14190, Gm14325, Gm14401,
Gm14496, Gm14548, Gm15217, Gm15446, Gm15737, Gm16253, Gm16968, Gm17087, Gm17268, Gm17324, Gm17332, Gm17364, Gm17416, Gm17535, Gm17545, Gm17571, Gm17581, Gm17604, Gm17728, Gm19345, Gm19426, Gm1968, Gm20390, Gm20403, Gm20422,
Gm20431, Gm20441, Gm20449, Gm20458, Gm20479, Gm20517, Gm20521, Gm20532, Gm20547, Gm20661, Gm20671, Gm20695, Gm20696, Gm20715, Gm21738, Gm21798, Gm21954, Gm21958, Gm21969, Gm21974, Gm21981, Gm21985, Gm21992, Gm2381, Gm26620,
Gm26920, Gm26938, Gm26965, Gm27021, Gm27029, Gm28036, Gm28041, Gm28042, Gm28043, Gm28044, Gm28047, Gm28308, Gm28374, Gm28557, Gm28778, Gm29106, Gm29133, Gm29394, Gm29427, Gm29609, Gm2a, Gm3086, Gm3336, Gm3604, Gm3625,
Gm3646, Gm37388, Gm37988, Gm38303, Gm38392, Gm42669, Gm42674, Gm42688, Gm42791, Gm42878, Gm42957, Gm43302, Gm43552, Gm43720, Gm44503, Gm4491, Gm4707, Gm4791, Gm4841, Gm4847, Gm4884, Gm49342, Gm49486, Gm49948, Gm5111,
Gm5113, Gm5134, Gm5141, Gm5142, Gm5148, Gm527, Gm5444, Gm5447, Gm5464, Gm5475, Gm5478, Gm5617, Gm57858, Gm5938, Gm6034, Gm6133, Gm6569, Gm6793, Gm6899, Gm7008, Gm7276, Gm8113, Gm8247, Gm826, Gm8369,
Gm8439, Gm94, Gm973, Gm9747, Gm9758, Gm9776, Gm9821, Gm9837, Gm9903, Gm9925, Gm9936, Gm9945, Gm9949, Gm9955, Gm9958, Gm9961, Gm9978, Gm9996, Gmcl1, Gmds, Gmeb1, Gmeb2, Gmfb, Gmfg, Gmip,
Gmnn, Gmppa, Gmppb, Gmpr, Gmpr2, Gmps, Gna11, Gna12, Gna13, Gna14, Gna15, Gnai2, Gnai3, Gnal, Gnao1, Gnaq, Gnas, Gnat1, Gnat2, Gnaz, Gnb1, Gnb1l, Gnb2, Gnb3, Gnb4,
Gne, Gng10, Gng11, Gng12, Gng13, Gng14, Gng2, Gng4, Gng5, Gng7, Gng8, Gngt2, Gnl1, Gnl2, Gnl3, Gnpat, Gnpda1, Gnpda2, Gnpnat1, Gnptab, Gnptg, Gns, Golga1, Golga2, Golga3,
Golga4, Golga5, Golga7, Golgb1, Golim4, Golm1, Golm2, Golph3, Golph3l, Golt1b, Gon4l, Gorab, Gorasp1, Gorasp2, Gosr1, Gosr2, Got1, Got2, Gp1ba, Gp5, Gp9, Gpa33, Gpaa1, Gpalpp1, Gpam,
Gpat3, Gpat4, Gpatch1, Gpatch11, Gpatch2, Gpatch2l, Gpatch3, Gpatch4, Gpatch8, Gpbar1, Gpbp1, Gpbp1l1, Gpc1, Gpc2, Gpc4, Gpc5, Gpc6, Gpcpd1, Gpd1, Gpd1l, Gpd2, Gphn, Gphr, Gpi1, Gpkow,
Gpld1, Gpn1, Gpn2, Gpn3, Gpnmb, Gpr107, Gpr108, Gpr119, Gpr132, Gpr135, Gpr137, Gpr137c, Gpr139, Gpr141b, Gpr146, Gpr149, Gpr152, Gpr155, Gpr156, Gpr15lg, Gpr160, Gpr161, Gpr17, Gpr171, Gpr176,
Gpr179, Gpr18, Gpr180, Gpr19, Gpr27, Gpr3, Gpr34, Gpr35, Gpr37, Gpr39, Gpr4, Gpr45, Gpr63, Gpr65, Gpr68, Gpr75, Gpr82, Gpr83, Gpr84, Gpr85, Gpr88, Gprasp1, Gprc5a, Gprc5b, Gprc5c,
Gprc6a, Gprin3, Gps1, Gpsm1, Gpsm2, Gpsm3, Gpt2, Gpx1, Gpx2, Gpx3, Gpx4, Gpx7, Gramd1a, Gramd1b, Gramd2a, Gramd2b, Gramd4, Grap2, Grb10, Grb14, Grb2, Grb7, Grcc10, Greb1, Greb1l,
Grem2, Grep1, Grhl1, Grhl2, Grhl3, Grhpr, Gria2, Gria4, Grid2ip, Grik3, Grik4, Grik5, Grin1, Grin2a, Grin2b, Grin2c, Grin2d, Grin3b, Grina, Grip1, Grip2, Gripap1, Grk3, Grk4, Grk5,
Grk6, Grm1, Grm2, Grm4, Grm6, Grm7, Grm8, Grn, Grpel1, Grpel2, Grsf1, Grtp1, Grwd1, Grxcr2, Gsap, Gscdt, Gsdma2, Gsdma3, Gsdmc, Gsdmd, Gsdme, Gse1, Gsg1, Gsg1l2, Gsk3a,
Gsk3b, Gskip, Gsn, Gspt1, Gspt2, Gsr, Gss, Gsta2, Gsta3, Gsta4, Gstcd, Gstk1, Gstm1, Gstm2, Gstm3, Gstm4, Gstm5, Gstm7, Gsto1, Gsto2, Gstp2, Gstt1, Gstt2, Gstt3, Gstz1,
Gsx2, Gtf2a1, Gtf2a1l, Gtf2a2, Gtf2b, Gtf2e1, Gtf2e2, Gtf2f1, Gtf2f2, Gtf2h1, Gtf2h2, Gtf2h3, Gtf2h4, Gtf2h5, Gtf2i, Gtf2ird1, Gtf2ird2, Gtf3a, Gtf3c1, Gtf3c2, Gtf3c3, Gtf3c4, Gtf3c5, Gtf3c6, Gtpbp1,
Gtpbp10, Gtpbp2, Gtpbp3, Gtpbp4, Gtpbp6, Gtpbp8, Gtse1, Gtsf1, Gtsf1l, Gtsf2, Guca2a, Gucd1, Gucy1a1, Gucy1a2, Gucy1b1, Gucy2e, Gucy2f, Guf1, Guk1, Gulo, Gulp1, Gusb, Gxylt1, Gxylt2, Gyg1,
Gypa, Gypc, Gys1, Gzf1, Gzmb, Gzmc, Gzmk, Gzmm, Gzmn, H13, H1f1, H1f10, H1f2, H1f3, H1f4, H1f6, H1f8, H2-DMa, H2-M10.2, H2-M10.3, H2-M10.6, H2-T13, H2-T22, H2-T23, H2-T24,
H2-T3, H2-T5, H2ac11, H2ac12, H2ac13, H2ac15, H2ac18, H2ac20, H2ac21, H2ac22, H2ac23, H2ac25, H2ac4, H2ac6, H2ac7, H2ac8, H2aj, H2ax, H2az1, H2bc12, H2bc14, H2bc18, H2bc21, H2bc22, H2bc27,
H2bc3, H2bc4, H2bc7, H2bc9, H3-3a, H3c1, H3c2, H4c1, H60b, Haao, Habp4, Hacd1, Hacd2, Hacd3, Hacd4, Hace1, Hacl1, Hacl2, Hadh, Hadha, Hadhb, Hagh, Haghl, Hal, Hamp,
Hamp2, Hand2, Hao1, Hap1, Hapln1, Hapln2, Hapln3, Hapln4, Harbi1, Hars1, Hars2, Has2, Hat1, Haus1, Haus2, Haus3, Haus4, Haus5, Haus6, Haus7, Haus8, Havcr1, Havcr2, Hax1, Hbb-y,
Hbegf, Hbp1, Hbs1l, Hcar1, Hcfc1, Hcfc1r1, Hcfc2, Hcls1, Hcn3, Hcrt, Hcst, Hdac10, Hdac11, Hdac4, Hdac5, Hdac6, Hdac7, Hdac8, Hdac9, Hdc, Hddc2, Hddc3, Hdgf, Hdgfl1, Hdgfl2,
Hdgfl3, Hdhd2, Hdhd3, Hdlbp, Hdx, Heatr1, Heatr3, Heatr5a, Heatr5b, Heatr6, Hebp1, Hebp2, Heca, Hectd1, Hectd2, Hectd3, Hectd4, Hecw1, Hecw2, Heg1, Helb, Hells, Helq, Helt, Helz,
Helz2, Hemgn, Hemk1, Hemk2, Henmt1, Hepacam2, Herc1, Herc2, Herc3, Herc4, Herc6, Herpud1, Herpud2, Hes1, Hes6, Hexa, Hexb, Hexd, Hexim1, Hexim2, Heyl, Hfe, Hfm1, Hgd, Hgf,
Hgfac, Hgs, Hgsnat, Hhat, Hhatl, Hhex, Hhip, Hhipl1, Hibadh, Hibch, Hic1, Hic2, Hid1, Hif1a, Hif1an, Hif3a, Higd2a, Hikeshi, Hilpda, Hinfp, Hint1, Hint2, Hint3, Hip1, Hip1r,
Hipk1, Hipk2, Hipk3, Hipk4, Hira, Hirip3, Hist1h2ap, Hivep1, Hivep2, Hivep3, Hjurp, Hk1, Hk3, Hkdc1, Hlcs, Hlf, Hltf, Hlx, Hmbox1, Hmbs, Hmces, Hmcn1, Hmg20a, Hmg20b, Hmga1,
Hmga2, Hmgb1, Hmgb2, Hmgb4, Hmgcl, Hmgcll1, Hmgcr, Hmgcs1, Hmgcs2, Hmgn2, Hmgn3, Hmgn5, Hmgxb3, Hmgxb4, Hmmr, Hmox1, Hmox2, Hmx3, Hnf1b, Hnf4a, Hnmt, Hnrnpa0, Hnrnpa1, Hnrnpa2b1, Hnrnpa3,
Hnrnpab, Hnrnpc, Hnrnpd, Hnrnpdl, Hnrnpf, Hnrnph1, Hnrnph2, Hnrnph3, Hnrnpk, Hnrnpl, Hnrnpll, Hnrnpr, Hnrnpu, Hnrnpul1, Hnrnpul2, Hoga1, Homer1, Homer2, Homer3, Homez, Hook1, Hook2, Hook3, Hopx, Hormad2,
Hoxa1, Hoxa10, Hoxa11, Hoxa3, Hoxa4, Hoxa7, Hoxa9, Hoxb1, Hoxb2, Hoxb3, Hoxb5, Hoxb6, Hoxb7, Hoxb8, Hoxb9, Hoxc10, Hoxc13, Hoxc4, Hoxc5, Hoxc6, Hoxc8, Hoxc9, Hoxd1, Hoxd10, Hoxd13,
Hoxd3, Hoxd4, Hoxd8, Hoxd9, Hp1bp3, Hpdl, Hpf1, Hpgd, Hpgds, Hpn, Hprt1, Hps1, Hps3, Hps4, Hps5, Hpse, Hr, Hras, Hrct1, Hrg, Hrh1, Hrh2, Hrh3, Hrh4, Hrob,
Hs1bp3, Hs2st1, Hs3st1, Hs3st2, Hs3st3a1, Hs3st3b1, Hs3st4, Hs3st5, Hs6st1, Hs6st2, Hs6st3, Hsbp1, Hscb, Hsd11b1, Hsd11b2, Hsd17b1, Hsd17b10, Hsd17b11, Hsd17b12, Hsd17b14, Hsd17b2, Hsd17b4, Hsd17b6, Hsd17b7, Hsd3b3,
Hsd3b7, Hsdl1, Hsdl2, Hsf1, Hsf2, Hsf4, Hsfy2, Hsh2d, Hsp90aa1, Hsp90ab1, Hsp90b1, Hspa12a, Hspa12b, Hspa13, Hspa14, Hspa1a, Hspa1l, Hspa4, Hspa4l, Hspa5, Hspa8, Hspa9, Hspb1, Hspb2, Hspb3,
Hspb6, Hspb8, Hspb9, Hspbap1, Hspbp1, Hspd1, Hspe1, Hspg2, Hsph1, Htatip2, Htatsf1, Htr1b, Htr1f, Htr2b, Htr5a, Htr7, Htra1, Htra2, Htra3, Htra4, Hunk, Hus1, Hus1b, Huwe1, Hvcn1,
Hyal1, Hyal2, Hyal3, Hyal4, Hycc1, Hycc2, Hydin, Hyi, Hykk, Hyls1, Hyou1, Hypk, I0C0044D17Rik, Iah1, Iars1, Iars2, Iba57, Ibsp, Ibtk, Ica1, Ica1l, Icam1, Icam2, Icam4, Icam5,
Ice1, Ice2, Icmt, Icosl, Id1, Id2, Id3, Id4, Ide, Idh1, Idh2, Idh3a, Idh3b, Idh3g, Idi1, Idnk, Ido1, Ido2, Ids, Idua, Ier2, Ier3ip1, Ier5, Ier5l, Iffo1,
Iffo2, Ifi204, Ifi206, Ifi208, Ifi209, Ifi211, Ifi27, Ifi27l2a, Ifi27l2b, Ifi35, Ifih1, Ifit1, Ifit1bl1, Ifit1bl2, Ifit2, Ifit3, Ifit3b, Ifitm1, Ifitm2, Ifitm3, Ifitm6, Ifitm7, Ifnar1, Ifnar2, Ifngr1,
Ifngr2, Ifnk, Ifnlr1, Ifrd1, Ifrd2, Ift122, Ift140, Ift172, Ift20, Ift22, Ift25, Ift27, Ift38, Ift43, Ift46, Ift52, Ift54, Ift56, Ift57, Ift70a1, Ift70b, Ift74, Ift80, Ift81, Ift88,
Iftap, Igbp1, Igdcc3, Igf1, Igf2, Igf2bp1, Igf2bp2, Igf2bp3, Igf2r, Igfbp1, Igfbp3, Igfbp4, Igfbp6, Igfbp7, Ighg2b, Ighmbp2, Ighv1-16, Ighv1-18, Ighv1-26, Ighv1-64, Ighv1-67, Ighv1-69, Ighv1-80, Ighv1-84, Ighv1-9,
Ighv2-4, Ighv2-9, Ighv5-12-4, Ighv5-8, Ighv6-3, Ighv8-5, Igkv14-111, Igkv14-126, Igkv19-93, Igkv4-57-1, Igkv4-58, Iglc4, Iglj4, Igsf10, Igsf11, Igsf3, Igsf5, Igsf6, Igsf8, Igsf9, Igsf9b, Ik, Ikbip, Ikbkb, Ikbke,
Ikbkg, Ikzf2, Ikzf3, Ikzf4, Ikzf5, Il10ra, Il10rb, Il11ra1, Il12a, Il12b, Il12rb2, Il13, Il15, Il15ra, Il16, Il17c, Il17d, Il17f, Il17rb, Il17rc, Il17rd, Il17re, Il18bp, Il18r1, Il18rap,
Il1b, Il1f9, Il1r1, Il1r2, Il1rap, Il1rapl1, Il1rapl2, Il1rl1, Il1rl2, Il20, Il20ra, Il20rb, Il21r, Il22, Il22ra1, Il27ra, Il2ra, Il2rb, Il31, Il31ra, Il33, Il34, Il36rn, Il3ra, Il4,
Il4i1, Il4ra, Il5, Il5ra, Il6, Il6ra, Il6st, Il7, Il9r, Ildr2, Ilf2, Ilf3, Ilk, Ilkap, Immp1l, Immp2l, Immt, Imp3, Imp4, Impa1, Impa2, Impact, Impdh1, Impdh2, Impg2,
Inafm1, Inafm2, Inava, Incenp, Inf2, Ing1, Ing2, Ing3, Ing4, Ing5, Inhba, Inhca, Inip, Inka1, Inka2, Inmt, Ino80, Ino80b, Ino80c, Ino80d, Ino80e, Inpp1, Inpp4a, Inpp4b, Inpp5a,
Inpp5b, Inpp5d, Inpp5e, Inpp5f, Inpp5k, Inppl1, Ins2, Insc, Insig1, Insig2, Insl6, Insm2, Insr, Insyn1, Insyn2a, Insyn2b, Ints1, Ints10, Ints11, Ints12, Ints13, Ints14, Ints2, Ints3, Ints4,
Ints5, Ints6, Ints6l, Ints7, Ints8, Ints9, Intu, Invs, Ip6k1, Ip6k2, Ipmk, Ipo11, Ipo13, Ipo4, Ipo5, Ipo7, Ipo8, Ipo9, Ipp, Ippk, Iqank1, Iqcb1, Iqcc, Iqce, Iqcf1,
Iqcf3, Iqcg, Iqch, Iqcj, Iqck, Iqgap1, Iqgap2, Iqgap3, Iqschfp, Iqsec1, Iqsec2, Iqsec3, Iqub, Irag1, Irak1, Irak1bp1, Irak2, Irak3, Irak4, Ireb2, Irf1, Irf2, Irf2bp2, Irf2bpl, Irf3,
Irf4, Irf5, Irf6, Irf7, Irf8, Irf9, Irgm1, Irgq, Irs1, Irs2, Irs3, Irx4, Isca1, Isca2, Iscu, Isg15, Isg20, Isg20l2, Isl1, Islr, Islr2, Ism1, Ism2, Isoc1, Isoc2a,
Isoc2b, Ist1, Isy1, Isyna1, Itch, Itfg1, Itfg2, Itga1, Itga10, Itga11, Itga2b, Itga3, Itga4, Itga5, Itga6, Itga8, Itga9, Itgad, Itgal, Itgam, Itgav, Itgax, Itgb1, Itgb1bp1, Itgb2,
Itgb2l, Itgb3, Itgb3bp, Itgb4, Itgb5, Itgb6, Itgb7, Itgb8, Itgbl1, Itih1, Itih2, Itih3, Itih4, Itih5, Itk, Itm2b, Itm2c, Itpa, Itpk1, Itpka, Itpkb, Itpkc, Itpr1, Itpr2, Itpr3,
Itprid2, Itprip, Itpripl1, Itpripl2, Itsn1, Itsn2, Ivd, Ivns1abp, Iws1, Izumo1, Izumo4, Jade1, Jade2, Jade3, Jag1, Jag2, Jagn1, Jak1, Jak2, Jak3, Jakmip1, Jakmip3, Jam2, Jam3, Jaml,
Jarid2, Jazf1, Jcad, Jchain, Jdp2, Jhy, Jkamp, Jmjd1c, Jmjd4, Jmjd6, Jmjd7, Jmjd8, Jmy, Josd1, Josd2, Jph1, Jph2, Jph3, Jpt1, Jpt2, Jrk, Jsrp1, Jtb, Jun, Junb,
Jund, Jup, Kalrn, Kank1, Kank2, Kank4, Kansl1, Kansl1l, Kansl2, Kansl3, Kantr, Kars1, Kat14, Kat2a, Kat2b, Kat5, Kat6a, Kat6b, Kat7, Kat8, Katna1, Katnal1, Katnal2, Katnb1, Katnbl1,
Katnip, Kazald1, Kazn, Kbtbd12, Kbtbd13, Kbtbd2, Kbtbd3, Kbtbd4, Kbtbd6, Kbtbd7, Kbtbd8, Kcmf1, Kcna1, Kcna2, Kcna3, Kcna7, Kcnab1, Kcnab2, Kcnab3, Kcnb1, Kcnc2, Kcnc3, Kcnc4, Kcnd3, Kcne3,
Kcne4, Kcng1, Kcng2, Kcng3, Kcng4, Kcnh1, Kcnh2, Kcnh6, Kcnip1, Kcnip2, Kcnip4, Kcnj10, Kcnj12, Kcnj14, Kcnj16, Kcnj2, Kcnj3, Kcnj4, Kcnj6, Kcnj8, Kcnk13, Kcnk2, Kcnk3, Kcnk5, Kcnk6,
Kcnk9, Kcnn1, Kcnn2, Kcnn3, Kcnn4, Kcnq1, Kcnq2, Kcnq4, Kcnq5, Kcns2, Kcns3, Kcnt1, Kcnt2, Kcnu1, Kcnv2, Kcp, Kctd10, Kctd11, Kctd12, Kctd12b, Kctd13, Kctd14, Kctd15, Kctd17, Kctd18,
Kctd2, Kctd21, Kctd3, Kctd5, Kctd6, Kctd7, Kctd9, Kdelr1, Kdelr2, Kdg4, Kdm1a, Kdm1b, Kdm2b, Kdm3a, Kdm3b, Kdm4a, Kdm4b, Kdm4c, Kdm4d, Kdm5a, Kdm5b, Kdm5c, Kdm5d, Kdm6a, Kdm6b,
Kdm7a, Kdm8, Kdsr, Keap1, Kel, Khdc4, Khdrbs1, Khk, Khnyn, Khsrp, Kiaa0100, Kiaa0895, Kidins220, Kif11, Kif13a, Kif14, Kif15, Kif16b, Kif17, Kif18a, Kif18b, Kif19a, Kif19b, Kif1a, Kif20a,
Kif20b, Kif22, Kif23, Kif24, Kif26a, Kif26b, Kif28, Kif2a, Kif2c, Kif3a, Kif3b, Kif3c, Kif4, Kif5b, Kif5c, Kif6, Kif7, Kif9, Kifap3, Kifbp, Kifc2, Kifc3, Kifc5b, Kin, Kirrel1,
Kirrel3, Kiss1r, Kit, Kitl, Kiz, Klc1, Klc2, Klc3, Klc4, Klf10, Klf11, Klf12, Klf13, Klf15, Klf2, Klf3, Klf4, Klf5, Klf7, Klf9, Klhdc1, Klhdc10, Klhdc2, Klhdc3, Klhdc4,
Klhdc8a, Klhdc8b, Klhdc9, Klhl10, Klhl11, Klhl12, Klhl13, Klhl14, Klhl15, Klhl17, Klhl18, Klhl2, Klhl20, Klhl21, Klhl23, Klhl24, Klhl25, Klhl26, Klhl28, Klhl29, Klhl31, Klhl32, Klhl35, Klhl36, Klhl38,
Klhl5, Klhl6, Klhl7, Klhl8, Klhl9, Klk1, Klk1b16, Klk1b21, Klkb1, Klra5, Klra7, Klrb1, Klre1, Klrg1, Klri1, Klrk1, Kmo, Kmt2a, Kmt2b, Kmt2d, Kmt2e, Kmt5a, Kmt5b, Kmt5c, Kndc1,
Knl1, Knop1, Knstrn, Kntc1, Kpna1, Kpna2, Kpna3, Kpna4, Kpna6, Kpna7, Kpnb1, Kprp, Kptn, Krabd3, Krcc1, Kremen1, Kremen2, Kri1, Krit1, Krr1, Krt13, Krt19, Krt20, Krt23, Krt24,
Krt27, Krt32, Krt33a, Krt35, Krt36, Krt39, Krt4, Krt6b, Krt7, Krt72, Krt74, Krt76, Krt77, Krt80, Krt82, Krt83, Krt86, Krtap1-4, Krtap10-31, Krtap12-20, Krtap12-22, Krtap17-1, Krtap19-9b, Krtap2-20, Krtap20-24,
Krtap28-13, Krtap31-3, Krtap4-24, Krtap4-27, Krtap4-6, Krtap4-9, Krtap5-20, Krtap6-5, Krtcap2, Krtcap3, Krtdap, Ksr1, Ksr2, Kti12, Ktn1, Kxd1, Kyat1, Kyat3, Kynu, L1cam, L2hgdh, L3hypdh, L3mbtl1, L3mbtl2, L3mbtl3,
L3mbtl4, Lacc1, Lactb, Lactb2, Lad1, Lag3, Lage3, Lair1, Lama2, Lama3, Lama4, Lama5, Lamb1, Lamb2, Lamb3, Lamc1, Lamc2, Lamc3, Lamp1, Lamp2, Lamp5, Lamtor1, Lamtor2, Lamtor3, Lamtor4,
Lamtor5, Lancl1, Lancl2, Lao1, Lap3, Laptm4a, Laptm4b, Laptm5, Large1, Large2, Larp1, Larp1b, Larp4, Larp4b, Larp7, Lars1, Lars2, Las1l, Lasp1, Lat, Lat2, Lats1, Lats2, Layn, Lbh,
Lbhd1, Lbp, Lbr, Lbx1, Lbx2, Lca5, Lca5l, Lcat, Lce1a1, Lce1a2, Lce1b, Lce1d, Lce1f, Lce3a, Lce3e, Lce6a, Lclat1, Lcmt1, Lcmt2, Lcn12, Lcn2, Lcor, Lcorl, Lcp1, Lcp2,
Lct, Lctl, Ldaf1, Ldah, Ldb1, Ldb2, Ldha, Ldhal6b, Ldhb, Ldhd, Ldlr, Ldlrad2, Ldlrad3, Ldlrad4, Ldlrap1, Lef1, Lefty1, Lefty2, Lekr1, Lelp1, Lemd1, Lemd2, Lenep, Leng8, Leng9,
Leo1, Lep, Lepr, Leprot, Letm1, Letm2, Letmd1, Lfng, Lgals1, Lgals2, Lgals3, Lgals3bp, Lgals4, Lgals7, Lgals8, Lgals9, Lgalsl, Lgalslb, Lgi1, Lgi3, Lgi4, Lgmn, Lgr4, Lgr5, Lgr6,
Lhfpl2, Lhfpl3, Lhfpl6, Lhfpl7, Lhpp, Lhx1, Lhx2, Lhx3, Lhx5, Lhx6, Lhx8, Lias, Liat1, Lifr, Lig1, Lig3, Lig4, Lilra6, Lilrb4a, Lilrb4b, Lim2, Lima1, Limch1, Limd1, Limd2,
Limk1, Limk2, Lims1, Lims2, Lin28a, Lin28b, Lin37, Lin52, Lin54, Lin7a, Lin7b, Lin7c, Lin9, Lingo1, Lingo2, Lins1, Lipa, Lipc, Lipe, Lipf, Lipg, Liph, Lipi, Lipn, Lipt1,
Lipt2, Litaf, Litafd, Lix1, Lix1l, Llgl1, Llgl2, Llph, Lman1, Lman1l, Lman2, Lman2l, Lmbr1, Lmbr1l, Lmbrd1, Lmbrd2, Lmcd1, Lmf1, Lmf2, Lmln, Lmna, Lmnb1, Lmnb2, Lmntd1, Lmo1,
Lmo2, Lmo4, Lmo7, Lmod1, Lmod3, Lmtk2, Lmtk3, Lnpep, Lnpk, Lnx1, Lnx2, Lonp1, Lonp2, Lonrf1, Lonrf2, Lonrf3, Loricrin, Lox, Loxhd1, Loxl3, Lpar1, Lpar2, Lpar3, Lpar5, Lpar6,
Lpcat1, Lpcat2, Lpcat3, Lpcat4, Lpin1, Lpin2, Lpin3, Lpp, Lpxn, Lratd1, Lratd2, Lrba, Lrch1, Lrch2, Lrch3, Lrch4, Lrfn2, Lrfn4, Lrfn5, Lrguk, Lrif1, Lrig1, Lrig2, Lrig3, Lrmda,
Lrp1, Lrp10, Lrp11, Lrp12, Lrp1b, Lrp2bp, Lrp3, Lrp5, Lrp6, Lrp8, Lrpap1, Lrpprc, Lrr1, Lrrc1, Lrrc14, Lrrc15, Lrrc18, Lrrc2, Lrrc23, Lrrc24, Lrrc27, Lrrc28, Lrrc3, Lrrc30, Lrrc34,
Lrrc36, Lrrc39, Lrrc40, Lrrc41, Lrrc42, Lrrc43, Lrrc45, Lrrc46, Lrrc47, Lrrc49, Lrrc4b, Lrrc4c, Lrrc51, Lrrc52, Lrrc56, Lrrc57, Lrrc58, Lrrc59, Lrrc61, Lrrc63, Lrrc66, Lrrc7, Lrrc71, Lrrc73, Lrrc74b,
Lrrc75a, Lrrc8a, Lrrc8b, Lrrc8c, Lrrc8d, Lrrc8e, Lrrc9, Lrrcc1, Lrrd1, Lrrfip1, Lrrfip2, Lrriq1, Lrriq3, Lrriq4, Lrrk1, Lrrk2, Lrrn3, Lrrn4, Lrrn4cl, Lrsam1, Lrtm2, Lrwd1, Lsamp, Lsg1, Lsm1,
Lsm10, Lsm11, Lsm12, Lsm14a, Lsm14b, Lsm2, Lsm3, Lsm4, Lsm5, Lsm6, Lsm7, Lsm8, Lsmem1, Lsp1, Lsr, Lss, Lta, Lta4h, Ltb4r1, Ltb4r2, Ltbp1, Ltbp2, Ltbp4, Ltbr, Ltc4s,
Ltf, Ltk, Ltn1, LTO1, Ltv1, Luc7l, Luc7l2, Luc7l3, Lum, Lurap1l, Luzp1, Luzp2, Lvrn, Lxn, Ly6e, Ly6g6c, Ly6k, Ly75, Ly9, Ly96, Lyar, Lyg1, Lyl1, Lyn, Lynx1,
Lypd10, Lypd2, Lypd3, Lypd5, Lypd6, Lypd8l, Lypla1, Lypla2, Lyplal1, Lyrm1, Lyrm2, Lyrm4, Lyrm7, Lyrm9, Lyset, Lysmd1, Lysmd2, Lysmd3, Lysmd4, Lyst, Lyve1, Lyz1, Lyz2, Lyzl4, Lyzl6,
Lzic, Lztfl1, Lztr1, Lzts1, Lzts2, Lzts3, M6pr, Mab21l1, Mab21l3, Mab21l4, Macc1, Macf1, Macir, Maco1, Macrod1, Macrod2, Macroh2a1, Macroh2a2, Mad1l1, Mad2l1, Mad2l1bp, Mad2l2, Madd, Maea, Maf,
Maf1, Mafa, Mafb, Maff, Mafg, Mafk, Magea9, Mageb18, Mageb3, Maged1, Maged2, Magee1, Mageh1, Magi1, Magi2, Magi3, Magoh, Magohb, Magt1, Maip1, Mak16, Mal2, Malsu1, Malt1, Mamdc2,
Mamdc4, Maml1, Maml2, Maml3, Mamld1, Mamstr, Man1a, Man1b1, Man1c1, Man2a1, Man2a2, Man2b1, Man2b2, Man2c1, Manba, Manbal, Manea, Manf, Maoa, Maob, Map10, Map1a, Map1b, Map1lc3a, Map1lc3b,
Map1s, Map2, Map2k1, Map2k2, Map2k3, Map2k4, Map2k5, Map2k6, Map2k7, Map3k1, Map3k10, Map3k12, Map3k14, Map3k15, Map3k2, Map3k20, Map3k21, Map3k3, Map3k4, Map3k5, Map3k6, Map3k7, Map3k7cl, Map3k8, Map4,
Map4k2, Map4k3, Map4k4, Map4k5, Map6, Map6d1, Map7, Map7d1, Map7d2, Map9, Mapda, Mapk1, Mapk10, Mapk14, Mapk1ip1, Mapk1ip1l, Mapk3, Mapk4, Mapk6, Mapk7, Mapk8, Mapk8ip2, Mapk8ip3, Mapk9, Mapkap1,
Mapkapk2, Mapkapk3, Mapkapk5, Mapkbp1, Mapre1, Mapre2, Mapre3, Mapt, Marchf1, Marchf10, Marchf11, Marchf2, Marchf3, Marchf5, Marchf6, Marchf7, Marchf8, Marcks, Marco, Marf1, Mark2, Mark3, Mars1, Mars2, Marveld1,
Marveld2, Maskbp3, Masp1, Mast1, Mast2, Mast3, Mast4, Mastl, Mat1a, Mat2b, Matcap1, Matk, Matn2, Matn3, Matn4, Matr3, Mau2, Mavs, Max, Mb21d2, Mbd2, Mbd3, Mbd4, Mbd5, Mbd6,
Mbip, Mbl1, Mblac1, Mblac2, Mbnl1, Mbnl2, Mbnl3, Mboat1, Mboat2, Mboat7, Mbp, Mbtd1, Mbtps1, Mbtps2, Mc1r, Mc3r, Mc4r, Mc5r, Mcam, Mcat, Mcc, Mccc1, Mccc2, Mcee, Mcf2l,
Mcfd2, Mchr1, Mcl1, Mcm10, Mcm2, Mcm3, Mcm3ap, Mcm4, Mcm6, Mcm7, Mcm8, Mcmbp, Mcoln1, Mcoln2, Mcoln3, Mcph1, Mcpt1, Mcpt2, Mcpt8, Mcpt9, Mcrip1, Mcrip2, Mcrs1, Mctp1, Mctp2,
Mcts1, Mcts2, Mcu, Mcub, Mcur1, Mdfic, Mdga1, Mdga2, Mdh1, Mdh1b, Mdh2, Mdk, Mdm2, Mdm4, Mdn1, Mdp1, Me1, Me2, Me3, Mea1, Meaf6, Meak7, Mecom, Mecp2, Mecr,
Med1, Med10, Med12, Med12l, Med13, Med13l, Med14, Med16, Med17, Med18, Med19, Med20, Med21, Med22, Med24, Med25, Med26, Med27, Med28, Med29, Med31, Med4, Med6, Med7, Med8,
Med9, Medag, Mef2a, Mef2b, Mef2c, Mef2d, Mefv, Megf10, Megf11, Megf6, Megf8, Megf9, Meig1, Meikin, Meiob, Meioc, Meiosin, Meis1, Meis2, Meis3, Meltf, Memo1, Men1, Meox1, Mepce,
Mertk, Mesd, Mest, Met, Metap1, Metap1d, Metap2, Metrnl, Mettl1, Mettl13, Mettl14, Mettl15, Mettl16, Mettl17, Mettl18, Mettl2, Mettl21a, Mettl21c, Mettl21e, Mettl22, Mettl23, Mettl24, Mettl25, Mettl25b, Mettl26,
Mettl27, Mettl28, Mettl3, Mettl4, Mettl5, Mettl6, Mettl8, Mettl9, Mex3a, Mex3b, Mex3c, Mex3d, Mfap1a, Mfap1b, Mfap2, Mfap3, Mfap3l, Mfap4, Mfap5, Mff, Mfge8, Mfhas1, Mfn1, Mfng, Mfsd1,
Mfsd11, Mfsd12, Mfsd2a, Mfsd2b, Mfsd6, Mfsd6l, Mfsd8, Mga, Mgam, Mgarp, Mgat1, Mgat2, Mgat3, Mgat4a, Mgat4b, Mgat4c, Mgat5b, Mgl2, Mgll, Mgme1, Mgmt, Mgp, Mgrn1, Mgst1, Mgst2
